Organism: Danio rerio
Source: Gene Ontology annotations
Aspect: biological process
Evidence codes: IBA biological aspect of ancestor; IDA direct assay; IEA electronic annotation; ISS sequence or structural similarity

Genes annotated directly (6):
- asah2 (N-acylsphingosine amidohydrolase 2): acts upstream of or within, IDA PMID:15271994 | involved in, IEA
- cerk: involved in, IBA
- ormdl3 (ORMDL sphingolipid biosynthesis regulator 3): involved in, ISS; IBA
- acer2 (alkaline ceramidase 2): involved in, IEA
- acer3 (alkaline ceramidase 3): involved in, IEA
- ormdl1 (ORMDL sphingolipid biosynthesis regulator 1): involved in, ISS; IBA

Further genes annotated to more specific terms (37):
agk, aldh5a1, b4galnt1b, b4galt5, cers1, cers2b, cers3a, cers3b, cers4a, cers4b, cers6, degs2, fa2h, gal3st1b, galca, galcb, gba1, gba2, neu3.1, neu3.3, neu3.5, neu4, samd8a, samd8b, sgms2a,
smpd1, smpd2a, smpd2b, smpd4, smpd5, sptssa, sptssb, st3gal1l, st3gal2, st6galnac5a, st6galnac5b, tlcd3ba

GO term: ceramide metabolic process
The chemical reactions and pathways involving ceramides, any N-acylated sphingoid.
Identifier: GO:0006672
Synonyms: ceramide metabolism
Parent terms: is a sphingolipid metabolic process
Child terms with annotated genes: ganglioside metabolic process (10); glycosylceramide metabolic process (6); ceramide biosynthetic process (29); ceramide catabolic process (7)
